# amyotrophic lateral sclerosis type 15

Organism: Homo sapiens
Source: Alliance of Genome Resources disease annotations
Evidence codes: IAGP association of genotype and phenotype; IEA electronic annotation

An amyotrophic lateral sclerosis that has material basis in mutation in the UBQLN2 gene on chromosome X.

Associated genes (4):
- UBQLN1 (ubiquilin 1): implicated via orthology, IEA based on DSK2 (Sce), Ubqn (Dme)
- UBQLN2 (ubiquilin 2): implicated, IAGP | implicated via orthology, IEA based on DSK2 (Sce), Ubqn (Dme)
- UBQLN3 (ubiquilin 3): implicated via orthology, IEA based on DSK2 (Sce)
- UBQLN4 (ubiquilin 4): implicated via orthology, IEA based on DSK2 (Sce), Ubqn (Dme)

Identifier: DOID:0060206
Synonyms: ALS15; amyotrophic lateral sclerosis 15; amyotrophic lateral sclerosis 15, with or without frontotemporal dementia; UBQLN2-RELATED DISORDER
Parent terms: is a amyotrophic lateral sclerosis; is a frontotemporal dementia
